# GO0071732 cellular response to nitric oxide

Organism: Homo sapiens
Source: miEAA, miRWalk GO mature

microRNAs (25):
hsa-miR-196a-5p, hsa-miR-9-5p, hsa-miR-376a-3p, hsa-miR-26b-5p, hsa-miR-96-5p, hsa-miR-153-3p, hsa-miR-223-3p, hsa-miR-182-5p, hsa-miR-27a-3p, hsa-miR-183-5p, hsa-miR-98-5p, hsa-miR-302d-3p, hsa-miR-132-3p, hsa-miR-106b-3p, hsa-miR-103a-3p, hsa-miR-10b-5p, hsa-miR-320a-3p, hsa-miR-155-5p, hsa-miR-15a-5p, hsa-miR-335-5p, hsa-miR-23b-3p, hsa-miR-361-5p, hsa-miR-885-5p, hsa-miR-186-5p, hsa-miR-124-3p
